p53 signaling Mus musculus WP2902
Mus musculus, Enrichr library WikiPathways 2016

Set type: genes taking part in a curated pathway
Resource: http://www.wikipathways.org/index.php/Download_Pathways

Genes (64):
Cycs, Rchy1, Ccnb1, Atr, Chek1, Gadd45g, Cdk2, Ccnb2, Bbc3, Ppm1d, Thbs1, Ccnd2, Bax, SIAH1, Ei24, Mdm2, Casp8, Gtse1, Atm, Sesn2, Serpine1, Ccnb3, Chek2, Cdkn2a, Cdk1,
Cdk4, Adgrb1, Bid, Serpinb5, Shisa5, Ddb2, Trp53, Steap3, Gadd45a, Zmat3, Ccng2, Casp9, Perp, Rrm2b, Casp3, Ccne1, Trp73, Sfn, Gadd45b, Igfbp3, Pten, Pidd1, Ccng1, Rprm, Ccnd3,
Ccne2, Fas, Sesn3, Rrm2, Igf1, Mdm4, Cop1, Sesn1, Ccnd1, Cdk6, Tsc2, Cdkn1a, Apaf1, Cd82
